# PRELID1

Organism: Homo sapiens
Source: miEAA, miRTarBase mature

microRNAs (41):
hsa-miR-106b-3p, hsa-miR-133a-3p, hsa-miR-142-5p, hsa-miR-218-5p, hsa-miR-3652, hsa-miR-4430, hsa-miR-4446-3p, hsa-miR-4492, hsa-miR-4498, hsa-miR-5001-5p, hsa-miR-548a-5p, hsa-miR-548ab, hsa-miR-548ad-5p, hsa-miR-548ae-5p, hsa-miR-548ak, hsa-miR-548am-5p, hsa-miR-548ap-5p, hsa-miR-548aq-5p, hsa-miR-548ar-5p, hsa-miR-548as-5p, hsa-miR-548au-5p, hsa-miR-548av-5p, hsa-miR-548ay-5p, hsa-miR-548b-5p, hsa-miR-548bb-5p,
hsa-miR-548c-5p, hsa-miR-548d-5p, hsa-miR-548h-5p, hsa-miR-548i, hsa-miR-548j-5p, hsa-miR-548k, hsa-miR-548l, hsa-miR-548o-5p, hsa-miR-548w, hsa-miR-548y, hsa-miR-559, hsa-miR-5590-3p, hsa-miR-580-5p, hsa-miR-762, hsa-miR-8054, hsa-miR-92a-3p
